YY1 (YY1 transcription factor) (part 4 of 4)
Homo sapiens, TFLink, small- and large-scale evidence

Targets, continued:
SKOR1 SKOR2 SKP1 SKP2 SLA SLA2 SLAIN1 SLAIN2 SLAMF1 SLAMF7 SLAMF8 SLAMF9 SLBP SLC10A1 SLC10A2 SLC10A3 SLC10A4 SLC10A5 SLC10A7 SLC11A1 SLC11A2 SLC12A1 SLC12A2 SLC12A4 SLC12A5
SLC12A6 SLC12A7 SLC12A8 SLC12A9 SLC13A3 SLC13A4 SLC13A5 SLC14A1 SLC14A2 SLC15A1 SLC15A2 SLC15A3 SLC15A4 SLC16A1 SLC16A10 SLC16A11 SLC16A12 SLC16A13 SLC16A14 SLC16A2 SLC16A3 SLC16A5 SLC16A6 SLC16A7 SLC16A8
SLC16A9 SLC17A1 SLC17A2 SLC17A3 SLC17A4 SLC17A5 SLC17A6 SLC17A7 SLC17A8 SLC17A9 SLC18A1 SLC18A2 SLC18A3 SLC18B1 SLC19A1 SLC19A2 SLC19A3 SLC19A4P SLC1A1 SLC1A2 SLC1A3 SLC1A4 SLC1A5 SLC1A6 SLC1A7
SLC20A1 SLC20A2 SLC22A1 SLC22A11 SLC22A15 SLC22A16 SLC22A17 SLC22A2 SLC22A23 SLC22A25 SLC22A3 SLC22A31 SLC22A4 SLC22A5 SLC22A6 SLC22A7 SLC22A9 SLC23A1 SLC23A2 SLC23A3 SLC24A1 SLC24A2 SLC24A3 SLC24A4 SLC24A5
SLC25A1 SLC25A10 SLC25A11 SLC25A12 SLC25A13 SLC25A14 SLC25A15 SLC25A16 SLC25A17 SLC25A18 SLC25A19 SLC25A20 SLC25A21 SLC25A22 SLC25A23 SLC25A24 SLC25A25 SLC25A26 SLC25A27 SLC25A28 SLC25A29 SLC25A3 SLC25A30 SLC25A32 SLC25A33
SLC25A34 SLC25A35 SLC25A36 SLC25A37 SLC25A38 SLC25A39 SLC25A4 SLC25A40 SLC25A42 SLC25A43 SLC25A44 SLC25A45 SLC25A46 SLC25A47 SLC25A48 SLC25A5 SLC25A51 SLC25A52 SLC25A53 SLC25A6 SLC26A1 SLC26A11 SLC26A2 SLC26A3 SLC26A4
SLC26A5 SLC26A6 SLC27A1 SLC27A2 SLC27A3 SLC27A4 SLC27A5 SLC27A6 SLC28A1 SLC28A3 SLC29A1 SLC29A2 SLC29A3 SLC2A1 SLC2A10 SLC2A11 SLC2A12 SLC2A13 SLC2A14 SLC2A2 SLC2A3 SLC2A4 SLC2A4RG SLC2A5 SLC2A6
SLC2A8 SLC2A9 SLC30A1 SLC30A10 SLC30A2 SLC30A3 SLC30A4 SLC30A5 SLC30A6 SLC30A7 SLC30A8 SLC30A9 SLC31A1 SLC31A2 SLC32A1 SLC33A1 SLC33A2 SLC34A1 SLC34A2 SLC34A3 SLC35A1 SLC35A2 SLC35A3 SLC35A4 SLC35A5
SLC35B1 SLC35B2 SLC35B3 SLC35B4 SLC35C1 SLC35D1 SLC35D2 SLC35D3 SLC35D4 SLC35E1 SLC35E2A SLC35E2B SLC35E3 SLC35E4 SLC35F1 SLC35F2 SLC35F3 SLC35F4 SLC35F5 SLC35F6 SLC35G1 SLC35G2 SLC35G6 SLC35H1 SLC36A1
SLC36A2 SLC36A3 SLC36A4 SLC37A1 SLC37A2 SLC37A3 SLC38A1 SLC38A10 SLC38A11 SLC38A12 SLC38A2 SLC38A3 SLC38A4 SLC38A5 SLC38A6 SLC38A7 SLC38A8 SLC38A9 SLC39A1 SLC39A10 SLC39A11 SLC39A12 SLC39A13 SLC39A14 SLC39A2
SLC39A3 SLC39A4 SLC39A5 SLC39A6 SLC39A7 SLC39A8 SLC39A9 SLC3A1 SLC3A2 SLC40A1 SLC41A1 SLC41A2 SLC41A3 SLC43A1 SLC43A2 SLC43A3 SLC44A1 SLC44A2 SLC44A3 SLC44A4 SLC45A1 SLC45A2 SLC45A3 SLC45A4 SLC46A1
SLC46A3 SLC47A1 SLC47A2 SLC48A1 SLC49A3 SLC49A4 SLC4A1 SLC4A10 SLC4A11 SLC4A1AP SLC4A2 SLC4A3 SLC4A4 SLC4A5 SLC4A7 SLC4A8 SLC50A1 SLC51A SLC51B SLC52A2 SLC52A3 SLC5A1 SLC5A10 SLC5A11 SLC5A2
SLC5A3 SLC5A5 SLC5A6 SLC5A7 SLC5A9 SLC60A1 SLC60A2 SLC61A1 SLC66A1 SLC66A1LP SLC66A2 SLC66A3 SLC67A1 SLC67A1-AS SLC67A2 SLC68A1 SLC6A1 SLC6A11 SLC6A12 SLC6A13 SLC6A15 SLC6A16 SLC6A17 SLC6A19 SLC6A2
SLC6A20 SLC6A3 SLC6A4 SLC6A6 SLC6A8 SLC6A9 SLC71A1 SLC71A2 SLC71A3P SLC75A1 SLC7A1 SLC7A10 SLC7A11 SLC7A2 SLC7A3 SLC7A5 SLC7A6 SLC7A6OS SLC7A7 SLC7A8 SLC7A9 SLC8A2 SLC8A3 SLC8B1 SLC9A1
SLC9A2 SLC9A4 SLC9A5 SLC9A6 SLC9A7 SLC9A8 SLC9A9 SLC9B1 SLC9B2 SLC9D1 SLCO1A2 SLCO1B1 SLCO1B3 SLCO2A1 SLCO2B1 SLCO3A1 SLCO4A1 SLCO4C1 SLCO5A1 SLCO6A1 SLF1 SLF2 SLFN11 SLFN12 SLFN12L
SLFN13 SLFN14 SLFN5 SLFNL1 SLIRP SLIRP-OT1 SLIT1 SLIT2 SLIT3 SLITRK1 SLITRK2 SLITRK3 SLITRK4 SLITRK5 SLK SLMAP SLPI SLTM SLU7 SLURP1 SLURP2 SLX4 SLX4IP SLX9 SMAD1
SMAD2 SMAD3 SMAD4 SMAD5 SMAD6 SMAD7 SMAD9 SMAGP SMAP1 SMAP2 SMARCA1 SMARCA2 SMARCA4 SMARCA5 SMARCAD1 SMARCAL1 SMARCB1 SMARCC1 SMARCC2 SMARCD1 SMARCD2 SMARCD3 SMARCE1 SMC1A SMC1B
SMC2 SMC3 SMC4 SMC5 SMC6 SMCHD1 SMCO2 SMCO4 SMCP SMCR8 SMDT1 SMG1 SMG5 SMG6 SMG7 SMG8 SMG9 SMIM1 SMIM10 SMIM10L1 SMIM10L2A SMIM10L2B SMIM12 SMIM13 SMIM14
SMIM15 SMIM18 SMIM19 SMIM20 SMIM22 SMIM23 SMIM24 SMIM26 SMIM29 SMIM3 SMIM30 SMIM32 SMIM36 SMIM39 SMIM43 SMIM5 SMIM7 SMIM8 SMIM9 SMKR1 SMLR1 SMNDC1 SMO SMOC1 SMOC2
SMOX SMPD1 SMPD2 SMPD3 SMPD4 SMPDL3A SMPDL3B SMS SMTN SMTNL2 SMU1 SMUG1 SMURF1 SMURF2 SMYD2 SMYD3 SMYD4 SMYD5 SNAI1 SNAI2 SNAI3 SNAP23 SNAP25 SNAP29 SNAP47
SNAP91 SNAPC1 SNAPC2 SNAPC3 SNAPC4 SNAPC5 SNAPIN SNCA SNCAIP SNCB SNCG SND1 SNED1 SNF8 SNIP1 SNN SNORC SNPH SNRK SNRNP200 SNRNP25 SNRNP27 SNRNP35 SNRNP40 SNRNP48
SNRNP70 SNRPA SNRPA1 SNRPB SNRPB2 SNRPC SNRPD1 SNRPD2 SNRPD3 SNRPE SNRPF SNRPG SNRPN SNTA1 SNTB1 SNTB2 SNTG1 SNTG2 SNU13 SNUPN SNURF SNW1 SNX1 SNX10 SNX11
SNX12 SNX13 SNX14 SNX15 SNX16 SNX17 SNX18 SNX19 SNX2 SNX20 SNX21 SNX22 SNX24 SNX25 SNX27 SNX29 SNX3 SNX30 SNX31 SNX32 SNX33 SNX4 SNX5 SNX6 SNX7
SNX8 SNX9 SOAT1 SOAT2 SOBP SOCS1 SOCS2 SOCS3 SOCS4 SOCS5 SOCS6 SOCS7 SOD1 SOD2 SOFU1 SOHLH2 SON SORBS1 SORBS2 SORBS3 SORCS1 SORCS2 SORCS3 SORD SORL1
SORT1 SOS1 SOS2 SOST SOSTDC1 SOWAHA SOWAHB SOWAHC SOWAHD SOX1 SOX11 SOX12 SOX13 SOX14 SOX15 SOX17 SOX18 SOX2 SOX21 SOX3 SOX30 SOX5 SOX6 SOX7 SOX8
SOX9 SP1 SP100 SP110 SP140 SP140L SP2 SP3 SP4 SP5 SP6 SP7 SP8 SP9 SPA17 SPAAR SPACA1 SPACA3 SPACA5 SPACA6 SPACA7 SPACA9 SPACDR SPAG1 SPAG16
SPAG17 SPAG4 SPAG5 SPAG6 SPAG7 SPAG8 SPAG9 SPAM1 SPARC SPART SPAST SPATA1 SPATA12 SPATA13 SPATA16 SPATA17 SPATA18 SPATA2 SPATA20 SPATA22 SPATA24 SPATA2L SPATA31E1 SPATA31G1 SPATA32
SPATA33 SPATA4 SPATA46 SPATA6 SPATA6L SPATA7 SPATC1 SPATC1L SPATS1 SPATS2 SPATS2L SPC24 SPC25 SPCS1 SPCS2 SPCS3 SPDL1 SPDYA SPDYC SPECC1 SPECC1L SPEF1 SPEF2 SPEG SPEM1
SPEN SPESP1 SPG11 SPG21 SPG7 SPHK1 SPHK2 SPHKAP SPI1 SPIB SPIC SPICE1 SPIDR SPIN1 SPIN2A SPIN2B SPIN3 SPIN4 SPINDOC SPINK13 SPINK2 SPINK4 SPINK9 SPINT1 SPINT2
SPINT3 SPIRE1 SPIRE2 SPMAP2L SPMIP3 SPMIP4 SPMIP5 SPMIP6 SPMIP8 SPN SPNS1 SPNS2 SPNS3 SPO11 SPOCD1 SPOCK1 SPOCK2 SPOCK3 SPON1 SPON2 SPOP SPOPL SPOUT1 SPP1 SPP2
SPPL2A SPPL2B SPPL3 SPR SPRED1 SPRED2 SPRED3 SPRING SPRR2A SPRR2F SPRR4 SPRTN SPRY1 SPRY2 SPRY3 SPRY4 SPRYD3 SPRYD4 SPRYD7 SPSB1 SPSB2 SPSB3 SPSB4 SPTA1 SPTAN1
SPTB SPTBN1 SPTBN2 SPTBN4 SPTBN5 SPTLC1 SPTLC2 SPTLC3 SPTSSA SPTSSB SPTY2D1 SPX SQLE SQOR SQSTM1 SRA1 SRARP SRBD1 SRC SRCAP SRCIN1 SRD5A1 SRD5A3 SREBF1 SREBF2
SREK1 SREK1IP1 SRF SRFBP1 SRGAP1 SRGAP2 SRGAP2B SRGAP2C SRGAP3 SRGN SRI SRL SRM SRMS SRP14 SRP19 SRP54 SRP68 SRP72 SRP9 SRPK1 SRPK2 SRPK3 SRPRA SRPRB
SRPX SRPX2 SRR SRRD SRRM1 SRRM2 SRRM3 SRRM4 SRRM5 SRRT SRSF1 SRSF10 SRSF11 SRSF12 SRSF2 SRSF3 SRSF4 SRSF5 SRSF6 SRSF7 SRSF8 SRSF9 SRXN1 SS18 SS18L1
SS18L2 SSB SSBP1 SSBP2 SSBP3 SSBP4 SSC4D SSC5D SSH1 SSH2 SSH3 SSMEM1 SSNA1 SSPN SSPOP SSR1 SSR2 SSR3 SSR4 SSRP1 SST SSTR1 SSTR2 SSTR3 SSTR5
SSU72 SSUH2 SSX1 SSX2IP SSX3 ST13 ST14 ST18 ST20 ST3GAL1 ST3GAL2 ST3GAL3 ST3GAL4 ST3GAL5 ST3GAL6 ST6GAL1 ST6GAL2 ST6GALNAC1 ST6GALNAC2 ST6GALNAC3 ST6GALNAC4 ST6GALNAC5 ST6GALNAC6 ST7 ST7L
ST8SIA1 ST8SIA2 ST8SIA4 ST8SIA5 ST8SIA6 STAB1 STAC STAC2 STAG1 STAG2 STAG3 STAM STAM2 STAMBP STAMBPL1 STAP1 STAP2 STAR STARD10 STARD13 STARD3 STARD3NL STARD4 STARD5 STARD6
STARD7 STARD8 STARD9 STAT1 STAT2 STAT3 STAT4 STAT5A STAT5B STAT6 STAU1 STAU2 STBD1 STC1 STC2 STEAP1 STEAP1B STEAP2 STEAP3 STEAP4 STEEP1 STIL STIM1 STIM2 STIMATE
STIMATE-MUSTN1 STING1 STIP1 STK10 STK11 STK11IP STK16 STK17A STK17B STK24 STK25 STK26 STK3 STK31 STK32A STK32B STK32C STK33 STK35 STK36 STK38 STK38L STK39 STK4 STK40
STKLD1 STMN1 STMN2 STMN3 STMND1 STMP1 STN1 STOM STOML1 STOML2 STON1 STON2 STOX1 STOX2 STPG1 STPG2 STPG3 STPG4 STRA6 STRADA STRADB STRAP STRBP STRC STRIP1
STRIP2 STRN STRN3 STRN4 STT3A STT3B STUB1 STUM STX10 STX11 STX12 STX16 STX16-NPEPL1 STX17 STX18 STX1A STX1B STX2 STX3 STX4 STX5 STX6 STX7 STX8 STXBP1
STXBP2 STXBP3 STXBP4 STXBP5 STXBP5L STXBP6 STYK1 STYX STYXL1 SUB1 SUCLA2 SUCLG1 SUCLG2 SUCNR1 SUCO SUDS3 SUFU SUGCT SUGP1 SUGP2 SUGT1 SULF1 SULF2 SULT1A1 SULT1A2
SULT1B1 SULT1C4 SULT1E1 SULT2A1 SULT2B1 SULT4A1 SULT6B1 SUMF1 SUMF2 SUMO1 SUMO2 SUMO3 SUMO4 SUN1 SUN2 SUN3 SUN5 SUOX SUPT16H SUPT20H SUPT3H SUPT4H1 SUPT5H SUPT6H SUPT7L
SUPV3L1 SURF1 SURF2 SURF4 SURF6 SUSD1 SUSD2 SUSD3 SUSD4 SUSD5 SUSD6 SUV39H1 SUV39H2 SUZ12 SV2A SV2B SV2C SVBP SVEP1 SVIL SVIP SVOP SVOPL SWAP70 SWI5
SWSAP1 SWT1 SYAP1 SYBU SYCE1 SYCE1L SYCE2 SYCE3 SYCN SYCP2 SYCP2L SYCP3 SYDE1 SYDE2 SYF2 SYK SYMPK SYN1 SYN2 SYN3 SYNC SYNCRIP SYNDIG1 SYNDIG1L SYNE1
SYNE2 SYNE3 SYNE4 SYNGAP1 SYNGR1 SYNGR2 SYNGR3 SYNGR4 SYNJ1 SYNJ2 SYNJ2BP SYNJ2BP-COX16 SYNM SYNPO SYNPO2 SYNPO2L SYNPR SYNRG SYP SYPL1 SYPL2 SYS1 SYS1-DBNDD2 SYSRN SYT1
SYT10 SYT11 SYT12 SYT14 SYT16 SYT17 SYT2 SYT3 SYT4 SYT5 SYT6 SYT7 SYT8 SYT9 SYTL1 SYTL2 SYTL3 SYTL4 SYVN1 SZRD1 SZT2 TAB1 TAB2 TAB3 TAC1
TAC3 TACC1 TACC2 TACC3 TACO1 TACR1 TACR2 TACSTD2 TADA1 TADA2B TADA3 TAF1 TAF10 TAF11 TAF12 TAF13 TAF15 TAF1A TAF1B TAF1C TAF1D TAF2 TAF3 TAF4 TAF4B
TAF5 TAF5L TAF6 TAF6L TAF7 TAF7L TAF8 TAF9 TAF9B TAFA2 TAFA3 TAFA4 TAFA5 TAFAZZIN TAGAP TAGLN TAGLN2 TAGLN3 TAL1 TALDO1 TAMALIN TAMM41 TANC1 TANC2 TANGO2
TANGO6 TANK TAOK1 TAOK2 TAOK3 TAP1 TAP2 TAPBP TAPBPL TAPT1 TARBP1 TARBP2 TARDBP TARM1 TARS1 TARS2 TARS3 TAS1R1 TAS1R3 TAS2R1 TAS2R14 TAS2R19 TASL TASOR TASOR2
TASP1 TAT TATDN1 TATDN2 TATDN3 TAX1BP1 TAX1BP3 TBATA TBC1D1 TBC1D10A TBC1D10B TBC1D10C TBC1D12 TBC1D13 TBC1D14 TBC1D15 TBC1D16 TBC1D17 TBC1D19 TBC1D2 TBC1D20 TBC1D22A TBC1D22B TBC1D23 TBC1D24
TBC1D25 TBC1D29P TBC1D2B TBC1D30 TBC1D31 TBC1D32 TBC1D4 TBC1D5 TBC1D7 TBC1D8 TBC1D8B TBC1D9 TBC1D9B TBCA TBCB TBCC TBCCD1 TBCD TBCE TBCEL TBCK TBK1 TBKBP1 TBL1X TBL1XR1
TBL1Y TBL2 TBL3 TBP TBPL1 TBPL2 TBR1 TBX1 TBX10 TBX15 TBX18 TBX2 TBX20 TBX21 TBX22 TBX3 TBX4 TBX5 TBX6 TBXA2R TBXAS1 TBXT TC2N TCAF1 TCAF2C
TCAIM TCAP TCEA1 TCEA2 TCEA3 TCEAL1 TCEAL2 TCEAL3 TCEAL4 TCEAL7 TCEAL8 TCEAL9 TCEANC TCEANC2 TCERG1 TCERG1L TCF12 TCF15 TCF19 TCF20 TCF21 TCF24 TCF25 TCF3 TCF4
TCF7 TCF7L1 TCF7L2 TCFL5 TCHP TCIM TCIRG1 TCL1A TCN2 TCOF1 TCP1 TCP10L TCP11 TCP11L1 TCP11L2 TCTA TCTN1 TCTN2 TCTN3 TDG TDH TDO2 TDP1 TDP2 TDRD1
TDRD10 TDRD12 TDRD15 TDRD3 TDRD7 TDRD9 TDRKH TDRP TEAD1 TEAD2 TEAD3 TEAD4 TEC TECPR1 TECPR2 TECR TEDC1 TEDC2 TEF TEFM TEKT1 TEKT2 TEKT3 TEKT4 TEKT5
TEKTIP1 TEKTL1 TELO2 TEN1 TENM2 TENM3 TENM4 TENT2 TENT4A TENT4B TENT5A TENT5B TENT5C TENT5D TEP1 TEPSIN TERB2 TERF1 TERF2 TERF2IP TERT TES TESC TESK1 TESK2
TESMIN TESPA1 TET1 TET2 TET3 TEX10 TEX101 TEX11 TEX12 TEX14 TEX15 TEX19 TEX2 TEX22 TEX26 TEX261 TEX264 TEX28 TEX29 TEX30 TEX35 TEX38 TEX46 TEX48 TEX52
TEX53 TEX55 TEX56P TEX9 TF TFAM TFAP2A TFAP2B TFAP2C TFAP2E TFAP4 TFB1M TFB2M TFCP2 TFCP2L1 TFDP1 TFDP2 TFDP3 TFE3 TFEB TFEC TFF1 TFF3 TFG TFIP11
TFPI TFPI2 TFPT TFR2 TFRC TG TGDS TGFA TGFB1 TGFB1I1 TGFB2 TGFB3 TGFBI TGFBR1 TGFBR2 TGFBR3 TGFBR3L TGFBRAP1 TGIF1 TGIF2 TGIF2-RAB5IF TGM2 TGM5 TGM6 TGM7
TGOLN2 TGS1 TH THADA THAP1 THAP10 THAP11 THAP12 THAP2 THAP3 THAP4 THAP5 THAP6 THAP7 THAP8 THAP9 THBD THBS1 THBS2 THBS3 THBS4 THEM4 THEM5 THEM6 THEMIS2
THG1L THNSL1 THNSL2 THOC1 THOC2 THOC3 THOC5 THOC6 THOC7 THOP1 THPO THRA THRAP3 THRB THRSP THSD1 THSD4 THSD7A THSD7B THSD8 THTPA THUMPD1 THUMPD2 THUMPD3 THY1
THYN1 TIA1 TIAL1 TIAM1 TIAM2 TICAM1 TICAM2 TICRR TIE1 TIFA TIFAB TIGAR TIGD1 TIGD2 TIGD3 TIGD4 TIGD5 TIGD6 TIGD7 TIGIT TIMCC TIMELESS TIMM10 TIMM10B TIMM13
TIMM17A TIMM17B TIMM21 TIMM22 TIMM23 TIMM23B TIMM29 TIMM44 TIMM50 TIMM8A TIMM8B TIMM9 TIMMDC1 TIMP1 TIMP2 TIMP3 TIMP4 TINAGL1 TINCR TINF2 TIPARP TIPE1 TIPE2 TIPIN TIPRL
TIRAP TJAP1 TJP1 TJP2 TJP3 TK1 TK2 TKFC TKT TKTL1 TKTL2 TLCD1 TLCD2 TLCD3A TLCD3B TLCD4 TLCD4-RWDD3 TLCD5 TLDC2 TLE1 TLE2 TLE3 TLE4 TLE5 TLE6
TLK1 TLK2 TLL1 TLL2 TLN1 TLN2 TLNRD1 TLR1 TLR10 TLR2 TLR3 TLR4 TLR5 TLR6 TLR7 TLX1 TLX2 TLX3 TM2D1 TM2D2 TM2D3 TM4SF1 TM4SF19 TM4SF4 TM4SF5
TM6SF1 TM6SF2 TM7SF2 TM7SF3 TM9SF1 TM9SF2 TM9SF3 TM9SF4 TMA16 TMA7 TMBIM1 TMBIM4 TMBIM6 TMC1 TMC2 TMC4 TMC5 TMC6 TMC7 TMC8 TMCC1 TMCC2 TMCC3 TMCO1 TMCO4
TMCO6 TMED1 TMED10 TMED2 TMED3 TMED4 TMED5 TMED6 TMED7 TMED8 TMED9 TMEFF1 TMEFF2 TMEM100 TMEM101 TMEM102 TMEM105 TMEM106A TMEM106B TMEM106C TMEM107 TMEM108 TMEM109 TMEM11 TMEM114
TMEM115 TMEM116 TMEM117 TMEM120A TMEM120B TMEM121 TMEM121B TMEM123 TMEM125 TMEM126A TMEM126B TMEM127 TMEM128 TMEM129 TMEM130 TMEM131 TMEM131L TMEM132A TMEM132B TMEM132D TMEM132E TMEM134 TMEM135 TMEM138 TMEM139
TMEM140 TMEM141 TMEM143 TMEM144 TMEM145 TMEM147 TMEM14A TMEM14B TMEM14C TMEM150A TMEM150B TMEM150C TMEM151A TMEM154 TMEM156 TMEM158 TMEM160 TMEM161A TMEM161B TMEM163 TMEM164 TMEM165 TMEM167A TMEM167B TMEM168
TMEM169 TMEM17 TMEM170A TMEM170B TMEM171 TMEM174 TMEM175 TMEM176A TMEM176B TMEM177 TMEM178A TMEM178B TMEM179 TMEM179B TMEM18 TMEM181 TMEM182 TMEM183A TMEM184A TMEM184B TMEM184C TMEM185A TMEM185B TMEM186 TMEM187
TMEM190 TMEM191B TMEM191C TMEM192 TMEM198 TMEM200A TMEM200B TMEM200C TMEM201 TMEM203 TMEM204 TMEM205 TMEM208 TMEM209 TMEM210 TMEM212 TMEM213 TMEM214 TMEM215 TMEM216 TMEM217 TMEM218 TMEM219 TMEM220 TMEM221
TMEM222 TMEM223 TMEM225B TMEM229A TMEM229B TMEM230 TMEM231 TMEM232 TMEM233 TMEM234 TMEM235 TMEM237 TMEM238 TMEM238L TMEM240 TMEM242 TMEM243 TMEM245 TMEM247 TMEM248 TMEM25 TMEM250 TMEM253 TMEM254 TMEM255A
TMEM255B TMEM256 TMEM256-PLSCR3 TMEM258 TMEM259 TMEM26 TMEM260 TMEM263 TMEM265 TMEM266 TMEM267 TMEM268 TMEM269 TMEM271 TMEM272 TMEM273 TMEM275 TMEM278 TMEM33 TMEM35B TMEM37 TMEM38A TMEM38B TMEM39A TMEM39B
TMEM40 TMEM41A TMEM41B TMEM42 TMEM43 TMEM44 TMEM45A TMEM47 TMEM50A TMEM50B TMEM51 TMEM52 TMEM52B TMEM53 TMEM54 TMEM59 TMEM59L TMEM60 TMEM61 TMEM62 TMEM63A TMEM63B TMEM63C TMEM64 TMEM65
TMEM67 TMEM68 TMEM69 TMEM70 TMEM71 TMEM72 TMEM74 TMEM74B TMEM79 TMEM80 TMEM82 TMEM86A TMEM86B TMEM87A TMEM87B TMEM88 TMEM8B TMEM9 TMEM91 TMEM92 TMEM94 TMEM95 TMEM97 TMEM98 TMEM9B
TMF1 TMIE TMIGD1 TMIGD3 TMLHE TMOD1 TMOD2 TMOD3 TMOD4 TMPO TMPPE TMPRSS11D TMPRSS11F TMPRSS12 TMPRSS13 TMPRSS2 TMPRSS4 TMPRSS6 TMPRSS7 TMPRSS9 TMSB10 TMSB15A TMSB15B TMSB4X TMSB4Y
TMT1A TMT1B TMTC1 TMTC2 TMTC3 TMTC4 TMUB1 TMUB2 TMX1 TMX2 TMX3 TMX4 TNC TNF TNFAIP1 TNFAIP2 TNFAIP3 TNFAIP8 TNFRSF10A TNFRSF10B TNFRSF10C TNFRSF10D TNFRSF11A TNFRSF11B TNFRSF12A
TNFRSF13B TNFRSF13C TNFRSF14 TNFRSF17 TNFRSF18 TNFRSF19 TNFRSF1A TNFRSF1B TNFRSF21 TNFRSF25 TNFRSF4 TNFRSF6B TNFRSF8 TNFRSF9 TNFSF10 TNFSF11 TNFSF12 TNFSF13 TNFSF13B TNFSF14 TNFSF15 TNFSF18 TNFSF4 TNFSF8 TNFSF9
TNIK TNIP1 TNIP2 TNK1 TNK2 TNKS TNKS2 TNNC1 TNNC2 TNNI2 TNNI3 TNNI3K TNNT1 TNNT2 TNNT3 TNPO1 TNPO2 TNPO3 TNR TNRC18 TNRC6A TNRC6B TNRC6C TNS1 TNS2
TNS3 TNS4 TNXB TOB1 TOB2 TOE1 TOGARAM1 TOGARAM2 TOLLIP TOM1 TOM1L1 TOM1L2 TOMM20 TOMM20L TOMM22 TOMM34 TOMM40 TOMM40L TOMM5 TOMM6 TOMM7 TOMM70 TONSL TOP1 TOP1MT
TOP2A TOP2B TOP3A TOP3B TOP6BL TOPBP1 TOPORS TOR1A TOR1AIP1 TOR1AIP2 TOR1B TOR2A TOR3A TOR4A TOX TOX2 TOX3 TOX4 TP53 TP53BP1 TP53BP2 TP53I11 TP53I13 TP53I3 TP53INP1
TP53INP2 TP53RK TP53TG5 TP63 TP73 TPBG TPBGL TPCN1 TPCN2 TPD52 TPD52L1 TPD52L2 TPD52L3 TPGS1 TPGS2 TPH2 TPI1 TPK1 TPM1 TPM2 TPM3 TPM4 TPMT TPP1 TPP2
TPPP TPPP2 TPPP3 TPR TPRA1 TPRG1 TPRG1L TPRKB TPRN TPST1 TPST2 TPT1 TPX2 TRA2A TRA2B TRABD TRABD2A TRABD2B TRAC TRADD TRAF1 TRAF2 TRAF3 TRAF3IP2 TRAF3IP3
TRAF4 TRAF5 TRAF6 TRAF7 TRAFD1 TRAIP TRAJ1 TRAJ10 TRAJ11 TRAJ12 TRAJ13 TRAJ16 TRAJ17 TRAJ2 TRAJ21 TRAJ22 TRAJ23 TRAJ24 TRAJ25 TRAJ26 TRAJ27 TRAJ28 TRAJ29 TRAJ30 TRAJ31
TRAJ32 TRAJ33 TRAJ34 TRAJ35 TRAJ37 TRAJ40 TRAJ41 TRAJ42 TRAJ44 TRAJ45 TRAJ46 TRAJ47 TRAJ48 TRAJ49 TRAJ50 TRAJ52 TRAJ53 TRAJ54 TRAJ56 TRAJ59 TRAJ6 TRAJ61 TRAJ7 TRAJ9 TRAK1
TRAK2 TRAM1 TRAM1L1 TRAM2 TRANK1 TRAP1 TRAPPC1 TRAPPC10 TRAPPC11 TRAPPC12 TRAPPC13 TRAPPC14 TRAPPC2 TRAPPC2B TRAPPC2L TRAPPC3 TRAPPC4 TRAPPC5 TRAPPC6A TRAPPC6B TRAPPC8 TRAPPC9 TRARG1 TRAT1 TRAV1-2
TRAV12-1 TRAV12-2 TRAV13-1 TRAV13-2 TRAV18 TRAV26-2 TRAV3 TRAV36DV7 TRAV41 TRAV6 TRAV8-2 TRAV8-3 TRAV8-6 TRAV8-7 TRBC2 TRBJ1-1 TRBJ1-2 TRBJ1-4 TRBJ1-5 TRBJ1-6 TRBJ2-1 TRBJ2-2 TRBJ2-2P TRBJ2-3 TRBJ2-4
TRBJ2-5 TRBJ2-6 TRBJ2-7 TRBV13 TRBV14 TRBV2 TRBV20-1 TRBV20OR9-2 TRBV29-1 TRBV30 TRBV5-1 TRBV5-6 TRBV7-3 TRBV7-9 TRBV9 TRDJ1 TRDMT1 TRDV3 TREH TREM1 TREML2 TRERF1 TREX1 TREX2 TRGV1
TRGV2 TRGV3 TRGV4 TRGV5 TRGV8 TRGV9 TRHDE TRIAP1 TRIB1 TRIB2 TRIB3 TRIL TRIM10 TRIM11 TRIM13 TRIM14 TRIM15 TRIM16 TRIM16L TRIM17 TRIM2 TRIM21 TRIM22 TRIM23 TRIM24
TRIM25 TRIM26 TRIM27 TRIM28 TRIM29 TRIM3 TRIM32 TRIM33 TRIM34 TRIM35 TRIM36 TRIM37 TRIM38 TRIM39 TRIM4 TRIM40 TRIM41 TRIM44 TRIM45 TRIM46 TRIM47 TRIM5 TRIM50 TRIM52 TRIM54
TRIM55 TRIM56 TRIM58 TRIM59 TRIM6 TRIM6-TRIM34 TRIM61 TRIM62 TRIM63 TRIM65 TRIM66 TRIM67 TRIM68 TRIM69 TRIM7 TRIM71 TRIM72 TRIM8 TRIM9 TRIML2 TRIO TRIOBP TRIP10 TRIP11 TRIP12
TRIP13 TRIP4 TRIP6 TRIQK TRIR TRIT1 TRMO TRMT1 TRMT10A TRMT10B TRMT10C TRMT11 TRMT112 TRMT13 TRMT1L TRMT2A TRMT2B TRMT44 TRMT5 TRMT6 TRMT61A TRMT61B TRMT9B TRMU TRNAU1AP
TRNP1 TRNT1 TRO TROAP TRPA1 TRPC1 TRPC3 TRPC4 TRPC4AP TRPC5 TRPC6 TRPC7 TRPM1 TRPM2 TRPM3 TRPM4 TRPM6 TRPM7 TRPM8 TRPS1 TRPT1 TRPV1 TRPV2 TRPV3 TRPV4
TRPV6 TRRAP TRUB1 TRUB2 TSACC TSC1 TSC2 TSC22D1 TSC22D2 TSC22D3 TSC22D4 TSEN15 TSEN2 TSEN34 TSEN54 TSFM TSG101 TSGA10 TSHR TSHZ1 TSHZ2 TSHZ3 TSKU TSLIG1 TSLIG2
TSLIG3A TSLIG3B TSLIG3C TSLP TSN TSNARE1 TSNAX TSNAX-DISC1 TSNAXIP1 TSPAN1 TSPAN10 TSPAN11 TSPAN12 TSPAN13 TSPAN14 TSPAN15 TSPAN16 TSPAN17 TSPAN18 TSPAN19 TSPAN2 TSPAN3 TSPAN31 TSPAN32 TSPAN33
TSPAN4 TSPAN5 TSPAN6 TSPAN7 TSPAN8 TSPAN9 TSPEAR TSPO TSPO2 TSPOAP1 TSPYL1 TSPYL2 TSPYL4 TSPYL5 TSPYL6 TSR1 TSR2 TSR3 TSSC4 TSSK3 TSSK6 TST TSTD1 TSTD2 TSTD3P
TTBK1 TTBK2 TTC1 TTC12 TTC13 TTC14 TTC16 TTC17 TTC19 TTC21A TTC21B TTC22 TTC23 TTC23L TTC24 TTC27 TTC28 TTC29 TTC3 TTC31 TTC32 TTC33 TTC34 TTC36 TTC38
TTC39A TTC39B TTC39C TTC4 TTC5 TTC6 TTC7A TTC7B TTC8 TTC9 TTC9B TTC9C TTF1 TTF2 TTI1 TTI2 TTK TTL TTLL1 TTLL10 TTLL11 TTLL12 TTLL13 TTLL3 TTLL4
TTLL5 TTLL6 TTLL7 TTLL9 TTPA TTPAL TTR TTYH1 TTYH2 TTYH3 TUB TUBA1A TUBA1B TUBA1C TUBA4A TUBA4B TUBA8 TUBAL3 TUBB TUBB1 TUBB2A TUBB2B TUBB3 TUBB4A TUBB4B
TUBB6 TUBB8 TUBD1 TUBE1 TUBG1 TUBG2 TUBGCP2 TUBGCP3 TUBGCP4 TUBGCP5 TUBGCP6 TUFM TUFT1 TULP1 TULP2 TULP3 TULP4 TUNAR TUSC1 TUSC2 TUSC3 TUT1 TUT4 TUT7 TVP23A
TVP23B TVP23C TWF1 TWF2 TWIST1 TWIST2 TWNK TWSG1 TXK TXLNA TXLNB TXLNG TXN TXN2 TXNDC11 TXNDC12 TXNDC15 TXNDC16 TXNDC17 TXNDC2 TXNDC5 TXNDC9 TXNIP TXNL1 TXNL4A
TXNL4B TXNRD1 TXNRD2 TXNRD3 TYK2 TYMP TYMS TYRO3 TYROBP TYRP1 TYSND1 TYW1 TYW1B TYW2 TYW3 TYW5 TZMP1 U2AF1 U2AF1L4 U2AF2 U2SURP UACA UAP1 UAP1L1 UBA1
UBA2 UBA3 UBA5 UBA52 UBA6 UBA7 UBAC1 UBAC2 UBALD1 UBALD2 UBAP1 UBAP1L UBAP2 UBAP2L UBASH3A UBASH3B UBB UBC UBD UBE2A UBE2B UBE2C UBE2D1 UBE2D2 UBE2D3
UBE2D4 UBE2E1 UBE2E2 UBE2E3 UBE2F UBE2F-SCLY UBE2G1 UBE2G2 UBE2H UBE2I UBE2J1 UBE2J2 UBE2K UBE2L3 UBE2L5 UBE2L6 UBE2M UBE2N UBE2O UBE2Q1 UBE2Q2 UBE2Q2P16 UBE2QL1 UBE2R2 UBE2S
UBE2T UBE2U UBE2V1 UBE2V2 UBE2W UBE2Z UBE3A UBE3B UBE3C UBE3D UBE4A UBE4B UBFD1 UBIAD1 UBL3 UBL4A UBL5 UBL7 UBLCP1 UBN1 UBN2 UBOX5 UBP1 UBQLN1 UBQLN2
UBQLN4 UBR1 UBR2 UBR3 UBR4 UBR5 UBR7 UBTD1 UBTD2 UBTF UBXN1 UBXN10 UBXN11 UBXN2A UBXN2B UBXN4 UBXN6 UBXN7 UBXN8 UCHL1 UCHL3 UCHL5 UCK1 UCK2 UCKL1
UCN2 UCP1 UCP2 UCP3 UEVLD UFC1 UFD1 UFL1 UFM1 UFSP1 UFSP2 UGCG UGDH UGGT1 UGGT2 UGP2 UGT1A1 UGT1A3 UGT1A4 UGT1A5 UGT1A6 UGT1A9 UGT2A3 UGT2B10 UGT2B15
UGT2B4 UGT2B7 UGT3A1 UGT3A2 UGT8 UHMK1 UHRF1 UHRF2 UIMC1 ULBP1 ULBP2 ULBP3 ULK1 ULK2 ULK3 ULK4 UMAD1 UMODL1 UMPS UNC119 UNC119B UNC13A UNC13B UNC13D UNC45A
UNC45B UNC50 UNC5A UNC5B UNC5C UNC5CL UNC5D UNC79 UNC80 UNC93A UNC93B1 UNG UNK UNKL UPB1 UPF1 UPF2 UPF3A UPF3B UPK1A UPK2 UPK3A UPK3B UPK3BL1 UPP1
UPP2 UPRT UQCC1 UQCC2 UQCC3 UQCC4 UQCC5 UQCC6 UQCR10 UQCR11 UQCRB UQCRC1 UQCRC2 UQCRH UQCRQ URAD URB1 URB2 URGCP URGCP-MRPS24 URI1 URM1 UROC1 UROD UROS
USB1 USE1 USF1 USF2 USF3 USH1C USH1G USHBP1 USO1 USP1 USP10 USP11 USP12 USP13 USP14 USP15 USP16 USP18 USP19 USP2 USP20 USP21 USP22 USP24 USP25
USP26 USP27X USP28 USP29 USP3 USP30 USP31 USP32 USP33 USP34 USP35 USP36 USP37 USP38 USP39 USP4 USP40 USP42 USP43 USP44 USP45 USP46 USP47 USP48 USP49
USP5 USP51 USP53 USP54 USP6 USP6NL USP7 USP8 USP9X USPL1 UST UTF1 UTP11 UTP14A UTP15 UTP18 UTP20 UTP23 UTP25 UTP3 UTP4 UTP6 UTRN UTS2B UTS2R
UTY UVRAG UVSSA UXS1 UXT VAC14 VAMP1 VAMP2 VAMP3 VAMP4 VAMP5 VAMP7 VAMP8 VANGL1 VANGL2 VAPA VAPB VARS1 VARS2 VASH1 VASH2 VASN VASP VAT1 VAT1L
VAV1 VAV2 VAV3 VAX1 VAX2 VBP1 VCAM1 VCAN VCF1 VCF2 VCL VCP VCPIP1 VCPKMT VDAC1 VDAC2 VDAC3 VDR VEGFA VEGFB VEGFC VEGFD VENTX VEPH1 VEZF1
VEZT VGF VGLL2 VGLL3 VGLL4 VHL VIL1 VILL VIM VIP VIPAS39 VIPR1 VIPR2 VIRMA VKORC1 VKORC1L1 VLDLR VMA12 VMA21 VMA22 VMAC VMO1 VMP1 VN1R2 VNN1
VNN2 VNN3P VOPP1 VPREB3 VPS11 VPS13A VPS13B VPS13C VPS13D VPS16 VPS18 VPS25 VPS26A VPS26B VPS26C VPS28 VPS29 VPS33A VPS33B VPS35 VPS35L VPS36 VPS37A VPS37B VPS37C
VPS37D VPS39 VPS41 VPS45 VPS4A VPS4B VPS50 VPS51 VPS52 VPS53 VPS54 VPS72 VPS8 VPS9D1 VRK1 VRK2 VRK3 VRTN VSIG1 VSIG10 VSIG10L VSIG2 VSIG4 VSIG8 VSIR
VSNL1 VSTM2A VSTM2B VSTM2L VSTM4 VTA1 VTCN1 VTI1A VTI1B VTN VWA1 VWA2 VWA3B VWA5A VWA5B1 VWA5B2 VWA7 VWA8 VWC2 VWC2L VWCE VWDE VWF VXN WAC
WAPL WARS1 WARS2 WAS WASF1 WASF2 WASF3 WASHC2A WASHC2C WASHC3 WASHC4 WASHC5 WASL WBP1 WBP11 WBP1L WBP2 WBP2NL WBP4 WDCP WDFY1 WDFY2 WDFY3 WDFY4 WDHD1
WDPCP WDR1 WDR11 WDR12 WDR13 WDR17 WDR18 WDR19 WDR20 WDR24 WDR25 WDR26 WDR27 WDR3 WDR31 WDR33 WDR35 WDR36 WDR37 WDR38 WDR4 WDR41 WDR43 WDR44 WDR45
WDR45B WDR46 WDR47 WDR48 WDR49 WDR5 WDR53 WDR54 WDR55 WDR59 WDR5B WDR6 WDR62 WDR64 WDR7 WDR70 WDR72 WDR73 WDR74 WDR75 WDR76 WDR77 WDR81 WDR82 WDR83
WDR83OS WDR86 WDR87 WDR89 WDR90 WDR91 WDR93 WDR97 WDSUB1 WDTC1 WEE1 WFDC12 WFDC13 WFDC2 WFDC3 WFDC8 WFIKKN1 WFIKKN2 WFS1 WHAMM WHR1 WHRN WIF1 WIPF1 WIPF2
WIPF3 WIPI1 WIPI2 WIZ WLS WNK1 WNK2 WNK3 WNK4 WNT1 WNT10A WNT10B WNT11 WNT16 WNT2 WNT2B WNT3 WNT3A WNT4 WNT5A WNT5B WNT6 WNT7A WNT7B WNT9A
WNT9B WRAP53 WRAP73 WRN WRNIP1 WSB1 WSB2 WSCD1 WSCD2 WT1 WTAP WTIP WWC1 WWC2 WWC3 WWOX WWP1 WWP2 WWTR1 XAB2 XAF1 XAGE2 XAGE5 XBP1 XDH
XIAP XK XKR4 XKR5 XKR6 XKR7 XKR8 XKR9 XKRX XPA XPC XPNPEP1 XPNPEP2 XPNPEP3 XPO1 XPO4 XPO5 XPO6 XPO7 XPOT XPR1 XRCC1 XRCC2 XRCC3 XRCC4
XRCC5 XRCC6 XRN1 XRN2 XRRA1 XTBD1 XXYLT1 XYLB XYLT1 XYLT2 YAE1 YAF2 YAP1 YARS1 YARS2 YBEY YBX1 YBX2 YBX3 YDJC YEATS2 YEATS4 YES1 YIF1A YIF1B
YIPF1 YIPF2 YIPF3 YIPF4 YIPF5 YIPF6 YIPF7 YJEFN3 YJU2 YJU2B YKT6 YLPM1 YME1L1 YOD1 YPEL1 YPEL2 YPEL3 YPEL4 YPEL5 YRDC YTHDC1 YTHDC2 YTHDF1 YTHDF2 YTHDF3
YWHAB YWHAE YWHAG YWHAH YWHAQ YWHAZ YY1 YY1AP1 ZACN ZAP70 ZAR1 ZAR1L ZBBX ZBED1 ZBED10P ZBED11 ZBED2 ZBED3 ZBED4 ZBED5 ZBED6 ZBED8 ZBED8L ZBP1 ZBTB1
ZBTB10 ZBTB11 ZBTB12 ZBTB14 ZBTB16 ZBTB17 ZBTB18 ZBTB2 ZBTB20 ZBTB21 ZBTB22 ZBTB24 ZBTB25 ZBTB26 ZBTB3 ZBTB32 ZBTB33 ZBTB34 ZBTB35 ZBTB37 ZBTB38 ZBTB39 ZBTB4 ZBTB40 ZBTB41
ZBTB42 ZBTB43 ZBTB44 ZBTB45 ZBTB46 ZBTB47 ZBTB48 ZBTB49 ZBTB5 ZBTB6 ZBTB7A ZBTB7B ZBTB7C ZBTB8A ZBTB8B ZBTB9 ZC2HC1A ZC2HC1C ZC3H10 ZC3H11A ZC3H11B ZC3H11D ZC3H12A ZC3H12C ZC3H12D
ZC3H13 ZC3H14 ZC3H15 ZC3H18 ZC3H3 ZC3H4 ZC3H6 ZC3H7A ZC3H7B ZC3H8 ZC3HAV1 ZC3HAV1L ZC3HC1 ZC4H2 ZCCHC10 ZCCHC12 ZCCHC13 ZCCHC14 ZCCHC17 ZCCHC18 ZCCHC2 ZCCHC24 ZCCHC4 ZCCHC7 ZCCHC8
ZCCHC9 ZCRB1 ZCWPW1 ZCWPW2 ZDBF2 ZDHHC1 ZDHHC11 ZDHHC11B ZDHHC12 ZDHHC13 ZDHHC14 ZDHHC15 ZDHHC16 ZDHHC17 ZDHHC18 ZDHHC19 ZDHHC2 ZDHHC20 ZDHHC21 ZDHHC22 ZDHHC23 ZDHHC24 ZDHHC3 ZDHHC4 ZDHHC5
ZDHHC6 ZDHHC7 ZDHHC8 ZDHHC9 ZEB1 ZEB2 ZER1 ZFAND1 ZFAND2A ZFAND2B ZFAND3 ZFAND4 ZFAND5 ZFAND6 ZFAT ZFC3H1 ZFHX2 ZFHX3 ZFHX4 ZFP1 ZFP14 ZFP2 ZFP28 ZFP3 ZFP30
ZFP36 ZFP36L1 ZFP36L2 ZFP37 ZFP41 ZFP42 ZFP57 ZFP62 ZFP64 ZFP69 ZFP69B ZFP82 ZFP90 ZFP91 ZFP91-CNTF ZFP92 ZFPL1 ZFPM1 ZFPM2 ZFR ZFR2 ZFTA ZFTRAF1 ZFX ZFY
ZFYVE1 ZFYVE16 ZFYVE19 ZFYVE21 ZFYVE26 ZFYVE27 ZFYVE28 ZFYVE9 ZG16 ZG16B ZGLP1 ZGPAT ZGRF1 ZHX1 ZHX1-C8orf76 ZHX2 ZHX3 ZIC1 ZIC2 ZIC3 ZIC4 ZIC5 ZIK1 ZIM2 ZKSCAN1
ZKSCAN2 ZKSCAN3 ZKSCAN4 ZKSCAN5 ZKSCAN7 ZKSCAN8 ZMAT1 ZMAT2 ZMAT3 ZMAT4 ZMAT5 ZMIZ1 ZMIZ2 ZMPSTE24 ZMYM1 ZMYM2 ZMYM3 ZMYM4 ZMYM5 ZMYM6 ZMYND10 ZMYND11 ZMYND12 ZMYND15 ZMYND19
ZMYND8 ZNF10 ZNF100 ZNF101 ZNF106 ZNF107 ZNF112 ZNF114 ZNF117 ZNF12 ZNF121 ZNF132 ZNF133 ZNF134 ZNF135 ZNF136 ZNF138 ZNF14 ZNF140 ZNF141 ZNF142 ZNF143 ZNF146 ZNF148 ZNF154
ZNF155 ZNF16 ZNF160 ZNF165 ZNF169 ZNF17 ZNF174 ZNF175 ZNF177 ZNF18 ZNF180 ZNF181 ZNF182 ZNF184 ZNF185 ZNF189 ZNF19 ZNF195 ZNF197 ZNF2 ZNF20 ZNF200 ZNF202 ZNF205 ZNF207
ZNF211 ZNF212 ZNF213 ZNF214 ZNF215 ZNF217 ZNF219 ZNF22 ZNF221 ZNF222 ZNF223 ZNF224 ZNF225 ZNF226 ZNF227 ZNF229 ZNF23 ZNF230 ZNF232 ZNF233 ZNF234 ZNF235 ZNF236 ZNF239 ZNF24
ZNF248 ZNF25 ZNF250 ZNF251 ZNF253 ZNF254 ZNF256 ZNF257 ZNF26 ZNF260 ZNF263 ZNF264 ZNF266 ZNF267 ZNF268 ZNF273 ZNF274 ZNF275 ZNF276 ZNF277 ZNF28 ZNF280A ZNF280B ZNF280C ZNF280D
ZNF281 ZNF282 ZNF283 ZNF284 ZNF285 ZNF286A ZNF286B ZNF287 ZNF292 ZNF296 ZNF3 ZNF30 ZNF300 ZNF302 ZNF304 ZNF311 ZNF316 ZNF317 ZNF318 ZNF319 ZNF32 ZNF320 ZNF321P ZNF322 ZNF324
ZNF324B ZNF326 ZNF329 ZNF331 ZNF333 ZNF334 ZNF335 ZNF337 ZNF33A ZNF33B ZNF34 ZNF341 ZNF343 ZNF345 ZNF346 ZNF347 ZNF35 ZNF350 ZNF354A ZNF354B ZNF354C ZNF358 ZNF362 ZNF365 ZNF366
ZNF367 ZNF37A ZNF382 ZNF383 ZNF384 ZNF385A ZNF385B ZNF385C ZNF385D ZNF391 ZNF394 ZNF395 ZNF396 ZNF397 ZNF398 ZNF404 ZNF407 ZNF408 ZNF41 ZNF410 ZNF414 ZNF415 ZNF416 ZNF417 ZNF418
ZNF419 ZNF420 ZNF423 ZNF425 ZNF426 ZNF428 ZNF429 ZNF43 ZNF430 ZNF431 ZNF432 ZNF433 ZNF436 ZNF438 ZNF439 ZNF44 ZNF440 ZNF441 ZNF442 ZNF443 ZNF444 ZNF445 ZNF446 ZNF449 ZNF45
ZNF451 ZNF454 ZNF460 ZNF461 ZNF462 ZNF467 ZNF468 ZNF469 ZNF470 ZNF471 ZNF473 ZNF474 ZNF48 ZNF480 ZNF483 ZNF484 ZNF485 ZNF486 ZNF487 ZNF488 ZNF490 ZNF491 ZNF492 ZNF493 ZNF496
ZNF497 ZNF500 ZNF501 ZNF502 ZNF503 ZNF506 ZNF507 ZNF510 ZNF511 ZNF511-PRAP1 ZNF512 ZNF512B ZNF513 ZNF514 ZNF516 ZNF517 ZNF518A ZNF518B ZNF519 ZNF521 ZNF524 ZNF525 ZNF526 ZNF527 ZNF528
ZNF529 ZNF530 ZNF532 ZNF536 ZNF540 ZNF541 ZNF543 ZNF544 ZNF546 ZNF547 ZNF548 ZNF549 ZNF550 ZNF551 ZNF552 ZNF554 ZNF555 ZNF556 ZNF557 ZNF558 ZNF559 ZNF561 ZNF562 ZNF563 ZNF564
ZNF565 ZNF566 ZNF567 ZNF568 ZNF569 ZNF57 ZNF570 ZNF571 ZNF572 ZNF573 ZNF574 ZNF575 ZNF576 ZNF577 ZNF579 ZNF580 ZNF581 ZNF582 ZNF583 ZNF584 ZNF585A ZNF585B ZNF586 ZNF587 ZNF587B
ZNF589 ZNF592 ZNF593 ZNF594 ZNF595 ZNF596 ZNF597 ZNF598 ZNF599 ZNF600 ZNF605 ZNF606 ZNF607 ZNF608 ZNF609 ZNF610 ZNF611 ZNF613 ZNF614 ZNF615 ZNF616 ZNF618 ZNF619 ZNF620 ZNF621
ZNF622 ZNF623 ZNF624 ZNF625 ZNF625-ZNF20 ZNF626 ZNF627 ZNF628 ZNF629 ZNF630 ZNF638 ZNF639 ZNF641 ZNF644 ZNF646 ZNF649 ZNF652 ZNF653 ZNF654 ZNF655 ZNF658 ZNF66 ZNF660 ZNF662 ZNF664
ZNF665 ZNF667 ZNF668 ZNF669 ZNF670 ZNF670-ZNF695 ZNF671 ZNF672 ZNF674 ZNF675 ZNF677 ZNF678 ZNF680 ZNF681 ZNF682 ZNF684 ZNF687 ZNF688 ZNF689 ZNF69 ZNF691 ZNF692 ZNF695 ZNF696 ZNF697
ZNF699 ZNF7 ZNF70 ZNF700 ZNF701 ZNF703 ZNF704 ZNF706 ZNF707 ZNF708 ZNF709 ZNF71 ZNF710 ZNF711 ZNF713 ZNF714 ZNF717 ZNF718 ZNF721 ZNF724 ZNF726 ZNF730 ZNF732 ZNF736 ZNF737
ZNF738 ZNF74 ZNF740 ZNF746 ZNF747 ZNF749 ZNF75A ZNF75D ZNF76 ZNF761 ZNF763 ZNF764 ZNF765 ZNF766 ZNF768 ZNF77 ZNF770 ZNF771 ZNF772 ZNF773 ZNF774 ZNF775 ZNF776 ZNF777 ZNF778
ZNF780A ZNF780B ZNF781 ZNF782 ZNF783 ZNF784 ZNF785 ZNF786 ZNF787 ZNF788P ZNF789 ZNF79 ZNF790 ZNF791 ZNF792 ZNF793 ZNF799 ZNF8 ZNF800 ZNF804A ZNF804B ZNF805 ZNF808 ZNF81 ZNF813
ZNF814 ZNF816 ZNF821 ZNF823 ZNF827 ZNF829 ZNF83 ZNF830 ZNF831 ZNF835 ZNF836 ZNF837 ZNF839 ZNF84 ZNF841 ZNF843 ZNF844 ZNF845 ZNF846 ZNF85 ZNF850 ZNF852 ZNF853 ZNF860 ZNF862
ZNF865 ZNF875 ZNF878 ZNF879 ZNF880 ZNF888 ZNF891 ZNF90 ZNF91 ZNF92 ZNF93 ZNF98 ZNFX1 ZNG1A ZNG1B ZNG1C ZNG1E ZNHIT1 ZNHIT2 ZNHIT3 ZNHIT6 ZNRD2 ZNRF1 ZNRF2 ZNRF3
ZNRF4 ZP1 ZP3 ZPBP ZPBP2 ZPLD1 ZPR1 ZRANB2 ZRANB3 ZRSR2 ZRSR2P1 ZSCAN1 ZSCAN10 ZSCAN12 ZSCAN16 ZSCAN18 ZSCAN2 ZSCAN20 ZSCAN21 ZSCAN22 ZSCAN23 ZSCAN25 ZSCAN26 ZSCAN29 ZSCAN30
ZSCAN31 ZSCAN32 ZSCAN5A ZSCAN5B ZSCAN9 ZSWIM1 ZSWIM2 ZSWIM3 ZSWIM4 ZSWIM5 ZSWIM6 ZSWIM7 ZSWIM8 ZSWIM9 ZUP1 ZW10 ZWILCH ZWINT ZXDA ZXDB ZXDC ZYG11A ZYG11B ZYX ZZEF1
ZZZ3
